HS870T BONE
Homo sapiens, Enrichr library Cancer Cell Line Encyclopedia

Set type: genes highly expressed in a cancer cell line relative to other lines
Resource: https://portals.broadinstitute.org/ccle/home

Genes (133):
- ABI3BP (ABI family member 3 binding protein)
- ACAN (aggrecan)
- ADAMTS2 (ADAM metallopeptidase with thrombospondin type 1 motif 2)
- ADAMTSL1 (ADAMTS like 1)
- ADCY4 (adenylate cyclase 4)
- ADGRL4 (adhesion G protein-coupled receptor L4)
- AKAP4 (A-kinase anchoring protein 4)
- APOBEC3F (apolipoprotein B mRNA editing enzyme catalytic subunit 3F)
- AVPR1B (arginine vasopressin receptor 1B)
- AZGP1P1 (AZGP1 pseudogene 1)
- BRD7P3 (bromodomain containing 7 pseudogene 3)
- C11orf87 (chromosome 11 open reading frame 87)
- C1QTNF9 (C1q and TNF related 9)
- CC2D2B (coiled-coil and C2 domain containing 2B)
- CCL13 (C-C motif chemokine ligand 13)
- CCL8 (C-C motif chemokine ligand 8)
- CCN4 (cellular communication network factor 4)
- CLEC3B (C-type lectin domain family 3 member B)
- CMKLR1 (chemerin chemokine-like receptor 1)
- CMKLR2 (chemerin chemokine-like receptor 2)
- COX7A1 (cytochrome c oxidase subunit 7A1)
- CTRC (chymotrypsin C)
- CXCL12 (C-X-C motif chemokine ligand 12)
- CYP11B1 (cytochrome P450 family 11 subfamily B member 1)
- DCN (decorin)
- DNAJC5G (DnaJ heat shock protein family (Hsp40) member C5 gamma)
- DOK5 (docking protein 5)
- EBF2 (EBF transcription factor 2)
- ELN (elastin)
- ERMN (ermin)
- ESM1 (endothelial cell specific molecule 1)
- EXD1 (exonuclease 3'-5' domain containing 1)
- FCN3 (ficolin 3)
- FGF1 (fibroblast growth factor 1)
- FGF7 (fibroblast growth factor 7)
- FHL5 (four and a half LIM domains 5)
- FLG (filaggrin)
- FMO2 (flavin containing dimethylaniline monoxygenase 2)
- FMO3 (flavin containing dimethylaniline monoxygenase 3)
- GABRA6 (gamma-aminobutyric acid type A receptor subunit alpha6)
- GJD3 (gap junction protein delta 3)
- GRM7 (glutamate metabotropic receptor 7)
- HAS1 (hyaluronan synthase 1)
- HAS2 (hyaluronan synthase 2)
- HSPB2 (heat shock protein family B (small) member 2)
- HSPB6 (heat shock protein family B (small) member 6)
- IL26 (interleukin 26)
- ITGA10 (integrin subunit alpha 10)
- KCNK2 (potassium two pore domain channel subfamily K member 2)
- KRT34 (keratin 34)
- KRTAP1-1 (keratin associated protein 1-1)
- KRTAP1-5 (keratin associated protein 1-5)
- LINC00161 (long independently transcribed non-coding RNA 161)
- LINC00293 (long independently transcribed non-coding RNA 293)
- LINC00619 (long independently transcribed non-coding RNA 619)
- LINC01148 (long independently transcribed non-coding RNA 1148)
- LINC01587 (long independently transcribed non-coding RNA 1587)
- LOC100130264
- LOC100132987
- LOC100134259
- LOC100271832 (uncharacterized LOC100271832)
- LOC100505716
- LOC100506414
- LOC100506526
- LOC100506571
- LOC100506797
- LOC100507156
- LOC100507165
- LOC100507513 (uncharacterized LOC100507513)
- LOC100507632
- LOC126536
- LOC147646
- LOC152742
- LOC253573
- LOC255025
- LOC283038 (uncharacterized LOC283038)
- LOC285847
- LOC339666 (uncharacterized LOC339666)
- LOC388942
- LOC729420
- LRIT1 (leucine rich repeat, Ig-like and transmembrane domains 1)
- LRRC2 (leucine rich repeat containing 2)
- MBNL1-AS1 (MBNL1 antisense RNA 1)
- MCHR2 (melanin concentrating hormone receptor 2)
- MEDAG (mesenteric estrogen dependent adipogenesis)
- MEOX2 (mesenchyme homeobox 2)
- MRGPRF (MAS related GPR family member F)
- NEFM (neurofilament medium chain)
- NGF (nerve growth factor)
- NLGN4Y (neuroligin 4 Y-linked)
- NLRP10 (NLR family pyrin domain containing 10)
- NXNL2 (nucleoredoxin like 2)
- OR10C1 (olfactory receptor family 10 subfamily C member 1)
- OR1A1 (olfactory receptor family 1 subfamily A member 1)
- OR1A2 (olfactory receptor family 1 subfamily A member 2)
- OR2B2 (olfactory receptor family 2 subfamily B member 2)
- OR5P2 (olfactory receptor family 5 subfamily P member 2)
- OR7C1 (olfactory receptor family 7 subfamily C member 1)
- PAMR1 (peptidase domain containing associated with muscle regeneration 1)
- PDCD1LG2 (programmed cell death 1 ligand 2)
- PDE7B (phosphodiesterase 7B)
- PDGFRB (platelet derived growth factor receptor beta)
- PENK (proenkephalin)
- PGBD3 (piggyBac transposable element derived 3)
- PGLYRP3 (peptidoglycan recognition protein 3)
- PLAC9 (placenta associated 9)
- POSTN (periostin)
- POTEKP (POTE ankyrin domain family member K, pseudogene)
- RETNLB (resistin like beta)
- RNF133 (ring finger protein 133)
- SCRG1 (stimulator of chondrogenesis 1)
- SCUBE3 (signal peptide, CUB domain and EGF like domain containing 3)
- SLC22A11 (solute carrier family 22 member 11)
- SLC2A4 (solute carrier family 2 member 4)
- SLC9B1 (solute carrier family 9 member B1)
- SNORD114-3 (small nucleolar RNA, C/D box 114-3)
- SP7 (Sp7 transcription factor)
- SPATA22 (spermatogenesis associated 22)
- SPMAP2 (sperm microtubule associated protein 2)
- STOML3 (stomatin like 3)
- TAS2R41 (taste 2 receptor member 41)
- TAS2R9 (taste 2 receptor member 9)
- TEX26 (testis expressed 26)
- TMEM225 (transmembrane protein 225)
- TPD52L3 (TPD52 like 3)
- TRPC4 (transient receptor potential cation channel subfamily C member 4)
- TTLL10 (tubulin tyrosine ligase like 10)
- VMO1 (vitelline membrane outer layer 1 homolog)
- VN1R5 (vomeronasal 1 receptor 5 (gene/pseudogene))
- WFDC13 (WAP four-disulfide core domain 13)
- XK (X-linked Kx blood group antigen, Kell and VPS13A binding protein)
- ZNF32-AS3 (ZNF32 antisense RNA 3)
- ZSWIM2 (zinc finger SWIM-type containing 2)
